GO term: mitochondrial tRNA modification
Species: Macaca mulatta
Database: Gene Ontology annotations
Description: The covalent alteration of one or more nucleotides within a mitochondrial tRNA molecule to produce a mitochondrial tRNA molecule with a sequence that differs from that coded genetically.
Identifier: GO:0070900
Parent terms: is a tRNA modification; is a mitochondrial tRNA processing; is a mitochondrial RNA modification
Child terms with annotated genes: mitochondrial tRNA wobble uridine modification (2); mitochondrial tRNA methylation (3); mitochondrial tRNA pseudouridine synthesis (2); mitochondrial tRNA thio-modification (1)
Aspect: biological process
Evidence codes: IBA biological aspect of ancestor; IEA electronic annotation

Genes annotated directly (3):
- GTPBP3 (GTP binding protein 3, mitochondrial): involved in, IEA
- TRIT1 (tRNA isopentenyltransferase 1): involved in, IEA
- CDK5RAP1 (CDK5 regulatory subunit associated protein 1): involved in, IBA

Further genes annotated to more specific terms (7):
- TRMT5 (tRNA methyltransferase 5)
- HSD17B10 (hydroxysteroid 17-beta dehydrogenase 10)
- TRMT10C (tRNA methyltransferase 10C, mitochondrial RNase P subunit)
- TRUB2 (TruB pseudouridine synthase family member 2)
- RPUSD4 (RNA pseudouridine synthase D4)
- MTO1 (mitochondrial tRNA translation optimization 1)
- TRMU (tRNA mitochondrial 2-thiouridylase)
